Gene set: Myasthenia gravis
Species: Homo sapiens
Database: Enrichr library Rare Diseases GeneRIF Gene Lists
Set type: genes associated with a disease
Resource: https://www.ncbi.nlm.nih.gov/gene/about-generif

Genes (177):
ABCB1, ABL2, ACHE, ACTA1, ADRB1, ADRB2, AGER, AGRN, AIRE, APOE, AQP4, BCL2, BIRC5, BTG3, C3, CA3, CACNA1S, CAV3, CCL17, CCL21, CCL22, CCR2, CCR5, CCR7, CCR9,
CD180, CD22, CD247, CD276, CD28, CD40, CD55, CD72, CDKN2A, CHRNA1, CHRND, CHRNE, CHRNG, CIITA, CNTNAP2, CRP, CTLA4, CTSV, CXCL10, CXCL12, CXCL13, CXCR3, CXCR4, DAP3, DDX17,
DNMT3A, DNMT3B, DOK7, DPYSL5, ENOX1, ERC1, ESR1, ESR2, EWSR1, FAS, FCGR2A, FCGR3A, FCGR3B, FN1, FOSL1, FOXP3, GAPDH, GCG, GCGR, GFPT1, GSTT1, GZMB, HLA-A, HLA-B, HLA-C,
HLA-DQA1, HLA-DQB1, HLA-DRA, HLA-DRB1, HLA-E, HMGB1, HNMT, HSP90B1, HSPA5, HSPD1, IFNA1, IFNB1, IFNG, IFNG-AS1, IFNGR1, IL10, IL12A, IL12B, IL15, IL17A, IL17F, IL1A, IL2, IL21, IL22,
IL25, IL27, IL2RB, IL32, IL4, IL4R, IL6, IL6ST, IL7, INS, INSR, IRF8, LGALS1, LGALS8, LRP4, LTA, MAPK1, MBL2, MGMT, MIR125A, MIR145, MIR146A, MIR150, MIR151A, MIR155,
MIR15B, MIR181C, MIR19B1, MIR20B, MIR21, MIR320A, MIR423, MIRLET7A1, MIRLET7C, MMP2, MMP3, MMP9, MS4A1, MTHFR, MUSK, MYAS1, MYC, NAMPT, NES, NFAT5, NFATC1, NR3C1, NRG2, PDCD1, PIM1,
PTPN22, PTPRC, RAG1, RAPSN, RETN, RYR2, SCN4A, SLC5A7, SPTLC3, TGFB1, TLR4, TLR7, TLR9, TNF, TNFAIP3, TNFSF13B, TNIP1, TNNI3, TNS4, TPMT, TRB, TSHR, TSLP, TTN, TYMS,
VDR, VEGFA
